pancreatic fibrosis
Homo sapiens, Harmonizome dataset HPO Gene-Disease Associations

Link: http://compbio.charite.de/hpoweb/showterm?id=HP:0100732
Set type: phenotype
Association: gene-phenotype associations by mapping disease genes to disease phenotypes
Measurement: association by data aggregation

Genes (16):
NPHP3, RPGRIP1L, PRPS1, WDPCP, RPGRIP1, TCTN2, NEK1, CEP290, TMEM67, TMEM216, MKS1, CC2D2A, DYNC2I1, TMEM231, B9D1, B9D2
